# CGACCCA

Organism: Mus musculus
Source: miEAA, miRBase Seed family mature

microRNAs (1):
mmu-miR-551b-3p
